acute pancreatitis
Danio rerio, Alliance of Genome Resources disease annotations

A pancreatitis that is characterized by inflammation of the pancreas over a short period of time and has symptoms of severe abdominal pain, nausea, vomiting, diarrhea, fever, and shock.

Identifier: DOID:2913
Parent terms: is a pancreatitis
Child terms with annotated genes: acute necrotizing pancreatitis (40)
Evidence codes: IEA electronic annotation

Associated genes (54):
- serpina1 (serpin peptidase inhibitor, clade A (alpha-1 antiproteinase, antitrypsin), member 1): marker via orthology, IEA based on SERPINA1 (Hsa), Serpina1 (Rno)
- si:ch73-208g10.1 (si:ch73-208g10.1): implicated via orthology, IEA based on Icam1 (Rno)
- f7 (coagulation factor VII): implicated via orthology, IEA based on F7 (Hsa)
- ednrab (endothelin receptor type Ab): implicated via orthology, IEA based on Ednra (Rno)
- kita (KIT proto-oncogene, receptor tyrosine kinase a): marker via orthology, IEA based on Kit (Rno)
- lectin (lectin): implicated via orthology, IEA based on Reg1a (Rno), Reg3a (Rno), Reg3b (Rno) | marker via orthology, IEA based on Reg1a (Rno), Reg3b (Rno)
- zgc:172053 (zgc:172053): implicated via orthology, IEA based on Reg1a (Rno), Reg3a (Rno), Reg3b (Rno) | marker via orthology, IEA based on Reg1a (Rno), Reg3b (Rno)
- si:ch211-125e6.14 (si:ch211-125e6.14): implicated via orthology, IEA based on Reg1a (Rno), Reg3a (Rno), Reg3b (Rno) | marker via orthology, IEA based on Reg1a (Rno), Reg3b (Rno)
- cckb (cholecystokinin b): marker via orthology, IEA based on CCK (Hsa)
- mdm2 (MDM2 proto-oncogene): marker via orthology, IEA based on Mdm2 (Rno)
- irf9 (interferon regulatory factor 9): marker via orthology, IEA based on Irf9 (Rno)
- si:dkey-241l7.4 (si:dkey-241l7.4): marker via orthology, IEA based on Reg1a (Rno), Reg3b (Rno) | implicated via orthology, IEA based on Reg1a (Rno), Reg3a (Rno), Reg3b (Rno)
- cdkn1a (cyclin dependent kinase inhibitor 1A): marker via orthology, IEA based on Cdkn1a (Rno)
- zgc:113828 (zgc:113828): marker via orthology, IEA based on SERPINA1 (Hsa)
- mtnr1ba (melatonin receptor type 1Ba): implicated via orthology, IEA based on Mtnr1b (Rno)
- birc5a (baculoviral IAP repeat containing 5a): marker via orthology, IEA based on Birc5 (Rno)
- serping1 (serpin peptidase inhibitor, clade G (C1 inhibitor), member 1): marker via orthology, IEA based on Serping1 (Rno)
- lepa (leptin a): marker via orthology, IEA based on Lep (Rno)
- mtnr1ab (melatonin receptor 1A b): implicated via orthology, IEA based on Mtnr1b (Rno)
- icam3 (intercellular adhesion molecule 3): implicated via orthology, IEA based on Icam1 (Rno)
- si:dkey-241l7.5 (si:dkey-241l7.5): implicated via orthology, IEA based on Reg1a (Rno), Reg3a (Rno), Reg3b (Rno) | marker via orthology, IEA based on Reg1a (Rno), Reg3b (Rno)
- si:ch211-125e6.5 (si:ch211-125e6.5): marker via orthology, IEA based on Reg1a (Rno), Reg3b (Rno) | implicated via orthology, IEA based on Reg1a (Rno), Reg3a (Rno), Reg3b (Rno)
- f7i (coagulation factor VIIi): implicated via orthology, IEA based on F7 (Hsa)
- serpina1l (serine (or cysteine) proteinase inhibitor, clade A (alpha-1 antiproteinase, antitrypsin), member 1, like): marker via orthology, IEA based on SERPINA1 (Hsa), Serpina1 (Rno)
- si:ch211-125e6.13 (si:ch211-125e6.13): marker via orthology, IEA based on Reg1a (Rno), Reg3b (Rno) | implicated via orthology, IEA based on Reg1a (Rno), Reg3a (Rno), Reg3b (Rno)
- tnfa (tumor necrosis factor a (TNF superfamily, member 2)): marker via orthology, IEA based on Tnf (Rno)
- gss (glutathione synthetase): marker via orthology, IEA based on Gss (Rno)
- eslec (eosinophil lineage-specific marker): implicated via orthology, IEA based on Reg1a (Rno) | marker via orthology, IEA based on Reg1a (Rno)
- hspa5 (heat shock protein family A (Hsp70) member 5): marker via orthology, IEA based on Hspa5 (Rno)
- kmo (kynurenine 3-monooxygenase): implicated via orthology, IEA based on Kmo (Rno)
- jak1 (Janus kinase 1): marker via orthology, IEA based on Jak1 (Rno)
- mtnr1aa (melatonin receptor 1A a): implicated via orthology, IEA based on Mtnr1b (Rno)
- f3a (coagulation factor III, tissue factor a): marker via orthology, IEA based on F3 (Hsa)
- hmgb1a (high mobility group box 1a): implicated via orthology, IEA based on Hmgb1 (Rno)
- si:dkey-241l7.6 (si:dkey-241l7.6): implicated via orthology, IEA based on Reg1a (Rno), Reg3a (Rno), Reg3b (Rno) | marker via orthology, IEA based on Reg1a (Rno), Reg3b (Rno)
- f3b (coagulation factor III, tissue factor b): marker via orthology, IEA based on F3 (Hsa)
- si:dkey-241l7.3 (si:dkey-241l7.3): marker via orthology, IEA based on Reg3b (Rno) | implicated via orthology, IEA based on Reg3b (Rno)
- vwf (von Willebrand factor): marker via orthology, IEA based on Vwf (Rno)
- ccka (cholecystokinin a): marker via orthology, IEA based on CCK (Hsa)
- il10 (interleukin 10): implicated via orthology, IEA based on IL10 (Hsa) | marker via orthology, IEA based on Il10 (Rno)
- proca (protein C (inactivator of coagulation factors Va and VIIIa), a): implicated via orthology, IEA based on PROC (Hsa)
- atp2a2a (ATPase sarcoplasmic/endoplasmic reticulum Ca2+ transporting 2a): marker via orthology, IEA based on Atp2a2 (Rno)
- si:dkey-241l7.2 (si:dkey-241l7.2): implicated via orthology, IEA based on Reg1a (Rno), Reg3a (Rno), Reg3b (Rno) | marker via orthology, IEA based on Reg1a (Rno), Reg3b (Rno)
- serpinf1 (serpin peptidase inhibitor, clade F (alpha-2 antiplasmin, pigment epithelium derived factor), member 1): marker via orthology, IEA based on Serpinf1 (Rno)
- bcl2l1 (BCL2 like 1): marker via orthology, IEA based on Bcl2l1 (Rno)
- serpinc1 (serpin peptidase inhibitor, clade C (antithrombin), member 1): implicated via orthology, IEA based on SERPINC1 (Hsa)
- si:ch211-125e6.11 (si:ch211-125e6.11): implicated via orthology, IEA based on Reg1a (Rno), Reg3a (Rno), Reg3b (Rno) | marker via orthology, IEA based on Reg1a (Rno), Reg3b (Rno)
- ednraa (endothelin receptor type Aa): implicated via orthology, IEA based on Ednra (Rno)
- ptafr (platelet-activating factor receptor): implicated via orthology, IEA based on Ptafr (Rno)
- hmgb1b (high mobility group box 1b): implicated via orthology, IEA based on Hmgb1 (Rno)
- si:ch211-125e6.12 (si:ch211-125e6.12): marker via orthology, IEA based on Reg1a (Rno), Reg3b (Rno) | implicated via orthology, IEA based on Reg1a (Rno), Reg3a (Rno), Reg3b (Rno)
- tnfrsf1a (tumor necrosis factor receptor superfamily, member 1a): marker via orthology, IEA based on Tnfrsf1a (Rno)
- tnfrsf1b (tumor necrosis factor receptor superfamily, member 1B): marker via orthology, IEA based on Tnfrsf1b (Rno)
- mtnr1bb (melatonin receptor 1Bb): implicated via orthology, IEA based on Mtnr1b (Rno)

Further genes annotated to more specific terms (37):
adcyap1a, adcyap1b, becn1, btg2, calca, casp3a, casp3b, ccl35.2, ccl38.1, ccl38.6, cd59a, ctsba, ctsbb, il17a/f1, il17a/f2, il17a/f3, il1b, il1fma, il6, ly97.2, ly97.3, mif, mmp2, nfkbiab, nos1,
nos2a, nos2b, pdx1, rela, sele, selp, serpine1, serpinf2b, tacr1a, tacr1b, tlr4ba, tlr9
